Organism: Homo sapiens
Source: ChEA3 tissue library, circulatory
Content: genes co-expressed with the factor in samples of this tissue

Co-expressed genes (300):
PLA2G2C MAGEB10 SNTN RP11-507M3.1 CD6 STMND1 AL049794.1 SPMIP5 CCDC144CP AL353662.1 SASH3 ATP5MKP1 CHN2 RUNX3 ZNF721 RP11-346C16.1 CXCR6 ZNF157 CLEC2D ZNF571 A1CF BCL11B RPS15AP16 AKNA NCF1
SYCP2 ILDR1 ASZ1 KLRC1 RP11-159F24.2 RP11-709A23.2 PAEP FFAR1 AC007679.4 HAUS3 FAM178B ERN2 RP11-820K3.3 CLNK TERB1 MS4A6A CEP83 ENPP6 CLEC5A RP11-325O24.5 SRRM1P3 LAMTOR3P2 FDX1 RP11-174N3.4 FOXI3
MIA AC093826.1 MPP7 DGKB ZSCAN10 EVI2A TENT5C CTXND1 CD247 GRAP2 RNF43 GLCCI1 HSH2D RP13-198D9.4 FAM133CP RP11-3K24.2 MORF4L1P5 ATF7IP2 ITGB2 PIK3R6 SMIM35 CEACAM4 IGHVII-23-1 NBPF9 RP3-370M22.8
RPL23AP38 AP001052.1 RPL37P6 EXD1 RASAL1 SEC14L4 FASLG RP1-76C18.1 RP11-741G21.1 IL12RB1 TAS2R4 RP11-10F11.4 AL355480.4 RPS20P1 UGT2B4 ELOCP33 RP5-1174J21.1 AL645728.1 RP11-19G24.2 PVRIG PTPN22 TRAJ32 AC093142.2 ATCAY PTPN2
CORO1A TPRG1 AL132640.1 RP11-388B24.4 FCF1P7 NEU4 ELF5 OR4A14P CD2 A2ML1 AC008914.1 FUT3 ZNF430 CALM1P1 CD96 MARK2P4 CTD-3193K9.1 EIF1P1 LINC03040 ARL6IP1P2 AC098614.1 CTC-209L16.1 GS1-124K5.2 WNT10A AL049758.2
RP1-273G13.2 CREM AC098831.4 TTLL10 RP11-377K22.2 RPL11P5 RPL23AP69 RPL12P47 FXYD3 ZNF17 RP11-302F12.4 RPL23AP89 P2RY10 RPL35P6 BIK GZMA EREG AC009362.2 RPL34P18 AC004953.1 RP11-156G14.6 RPL18AP15 RP1-249H1.3 GPR132 CTD-2218G20.1
AOC1 RGS2 RPS12P27 RP11-271C24.3 RP11-67P15.1 RPS7P6 WFDC8 CD48 FBXW10 CLPS RPL30P11 ZNF569 RPL21P122 RASSF5 ELOCP29 CALM1P2 AC007325.1 SLC39A5 BATF NBPF2P RP5-875O13.6 RPL31P7 SIGLEC8 RP11-147I3.1 RP5-882O7.1
AP006285.1 AP006285.2 PBX4 RP11-553E24.1 RPL34P6 RPS15AP18 TASL RP5-1052M9.1 CTD-3236F5.1 OR4F13P GDF5-AS1 HMGN2P10 RPL17P2 FAUP2 CFAP74 TMPRSS3 RP11-269C4.1 VAV1 CCNT2 RP4-799P18.5 GPR65 RPL31P28 RPL17P11 RPL23AP19 RPL37P1
FRMD8P1 RP11-346C16.4 ITIH4 AC025750.5 AC006335.11 HLA-DQB1 RP11-55K22.2 TMPRSS11A KLF3P1 RP11-193H5.8 RP11-114G11.3 ICOS CT55 RP5-1106E3.1 MIOX ADAM1B RPS19P3 CNBD2 RP3-507I15.1 AC073610.5 CIR1P1 RPS20P21 RPS15AP17 RGPD1 NCF1B
RP5-1099D15.1 ODCP HERC2P8 CSKMT RPL39P28 AC145141.1 HIGD1AP14 SKAP1 RP11-102M11.1 ASGR2 APOBEC3G RP11-190C22.1 CCNL1 HERC2P5 RP4-814D15.2 C1orf141 RP11-339A11.1 RP11-1217F2.1 RP11-416H1.1 AC074338.4 AC093106.6 RPL23AP73 SUGT1P2 RPSAP73 AC010980.2
TUBD1 KRT42P TRAJ50 NT5C3A ZNF92 RPS19P1 NKG7 FANCD2OS FCGR1A SNRPFP1 GZMK CCL8 RPL37P15 RP11-283C24.2 RP11-389O22.4 RP11-548H18.2 TMSB4XP2 RP11-1110J8.1 SUN3 AC006042.8 RP11-402P6.6 NDUFB9P2 RPS27P25 KRT8P30 CYCSP30
TTC16 FCGR1CP RPL21P24 RPS27P22 TRAJ4 AUTS2 TRAV5 CRLF2 HMGN2P9 RPS29P12 VWA3B RPL23AP16 CYCSP1 RP11-14K2.1 RP11-402P6.3 RP11-402P6.4 RNF125 SH2D2A RPL31P50 AC133965.1 SLIRP-OT1 HIGD1AP3 TMPRSS11CP RP3-477M7.5 NBPF12

Transcription factor: BARX2 (BARX homeobox 2)
